Organism: Xenopus laevis
Source: Gene Ontology annotations
Aspect: biological process
Evidence codes: IEA electronic annotation

Genes annotated directly: acts upstream of or within, IEA (15):
fig4.L inpp5b.L ocrl.L ocrl.S pikfyve.L pip4k2a.L pip4k2a.S pip4k2b.L pip4k2b.S pip4k2c.L pip4k2c.S pip5k1a.S pip5k1b.L pip5k1c.S pip5kl1.S

Further genes annotated to more specific terms (28):
- cdipt.L (CDP-diacylglycerol--inositol 3-phosphatidyltransferase L homeolog)
- inpp5a.2.L (inositol polyphosphate-5-phosphatase, 40kDa, gene 2 L homeolog)
- inpp5a.L (inositol polyphosphate-5-phosphatase A L homeolog)
- inpp5a.S (inositol polyphosphate-5-phosphatase A S homeolog)
- inpp5d.L (inositol polyphosphate-5-phosphatase D L homeolog)
- inpp5d.S (inositol polyphosphate-5-phosphatase D S homeolog)
- inpp5j.L (inositol polyphosphate-5-phosphatase J L homeolog)
- inpp5k.L (inositol polyphosphate-5-phosphatase K L homeolog)
- inppl1a.L (inositol polyphosphate phosphatase-like 1a L homeolog)
- inppl1b.L (inositol polyphosphate phosphatase-like 1B L homeolog)
- mboat7.L (membrane bound O-acyltransferase domain containing 7 L homeolog)
- mtmr1.L (myotubularin related protein 1 L homeolog)
- mtmr3.L (myotubularin related protein 3 homeolog L)
- mtmr3.S (myotubularin related protein 3 homeolog S)
- mtmr4.L (myotubularin related protein 4 L homeolog)
- mtmr4.S (myotubularin related protein 4 S homeolog)
- mtmr7.L (myotubularin related protein 7 L homeolog)
- pi4k2a.L
- pip4p1.L (phosphatidylinositol-4,5-bisphosphate 4-phosphatase 1 L homeolog)
- pip4p1.S (phosphatidylinositol-4,5-bisphosphate 4-phosphatase 1 S homeolog)
- pip4p2.L (phosphatidylinositol-4,5-bisphosphate 4-phosphatase 2 L homeolog)
- pip4p2.S (phosphatidylinositol-4,5-bisphosphate 4-phosphatase 2 S homeolog)
- pten.L (phosphatase and tensin homolog L homeolog)
- pten.S (phosphatase and tensin homolog S homeolog)
- sacm1l.L (SAC1 like phosphatidylinositide phosphatase L homeolog)
- synj1.L (synaptojanin 1 L homeolog)
- synj1.S (synaptojanin 1 S homeolog)
- vac14.L (Vac14 homolog L homeolog)

GO term: phosphatidylinositol metabolic process
The chemical reactions and pathways involving phosphatidylinositol, any glycophospholipid in which a sn-glycerol 3-phosphate residue is esterified to the 1-hydroxyl group of 1D-myo-inositol.
Identifier: GO:0046488
Synonyms: phosphatidylinositol metabolism; phosphoinositide metabolic process; phosphoinositide metabolism; PtdIns metabolic process; PtdIns metabolism
Parent terms: is a glycerophospholipid metabolic process
Child terms with annotated genes: phosphatidylinositol biosynthetic process (4); phosphatidylinositol acyl-chain remodeling (1); phosphatidylinositol dephosphorylation (28)
